microRNA set: macropinocytosis (GO:0044351)
Species: Homo sapiens
Database: miEAA, GO Annotations indirect mature

microRNAs (125):
- hsa-let-7c-5p
- hsa-miR-1-3p
- hsa-miR-1207-5p
- hsa-miR-1225-3p
- hsa-miR-1229-3p
- hsa-miR-1231
- hsa-miR-1233-3p
- hsa-miR-1233-5p
- hsa-miR-124-3p
- hsa-miR-1251-3p
- hsa-miR-1253
- hsa-miR-1304-5p
- hsa-miR-130a-3p
- hsa-miR-130b-3p
- hsa-miR-133a-3p
- hsa-miR-142-5p
- hsa-miR-148a-3p
- hsa-miR-148b-3p
- hsa-miR-149-5p
- hsa-miR-152-3p
- hsa-miR-155-5p
- hsa-miR-15a-5p
- hsa-miR-15b-5p
- hsa-miR-16-5p
- hsa-miR-17-3p
- hsa-miR-1909-3p
- hsa-miR-1915-3p
- hsa-miR-193b-3p
- hsa-miR-193b-5p
- hsa-miR-195-5p
- hsa-miR-198
- hsa-miR-19a-3p
- hsa-miR-19b-3p
- hsa-miR-2113
- hsa-miR-2276-5p
- hsa-miR-2467-5p
- hsa-miR-301a-3p
- hsa-miR-301b-3p
- hsa-miR-30a-5p
- hsa-miR-3128
- hsa-miR-3135b
- hsa-miR-3188
- hsa-miR-3196
- hsa-miR-324-5p
- hsa-miR-329-5p
- hsa-miR-339-5p
- hsa-miR-3652
- hsa-miR-3666
- hsa-miR-3680-5p
- hsa-miR-3922-5p
- hsa-miR-3975
- hsa-miR-4281
- hsa-miR-4288
- hsa-miR-4295
- hsa-miR-4300
- hsa-miR-4430
- hsa-miR-4468
- hsa-miR-4469
- hsa-miR-4492
- hsa-miR-4498
- hsa-miR-450b-5p
- hsa-miR-454-3p
- hsa-miR-4651
- hsa-miR-4668-5p
- hsa-miR-4685-5p
- hsa-miR-4697-3p
- hsa-miR-4720-5p
- hsa-miR-4753-5p
- hsa-miR-4763-3p
- hsa-miR-4789-3p
- hsa-miR-4799-3p
- hsa-miR-483-3p
- hsa-miR-483-5p
- hsa-miR-485-5p
- hsa-miR-5001-5p
- hsa-miR-5010-3p
- hsa-miR-516b-5p
- hsa-miR-518a-5p
- hsa-miR-518c-5p
- hsa-miR-527
- hsa-miR-548aw
- hsa-miR-5588-5p
- hsa-miR-5590-3p
- hsa-miR-5591-5p
- hsa-miR-561-5p
- hsa-miR-608
- hsa-miR-6081
- hsa-miR-6090
- hsa-miR-615-3p
- hsa-miR-632
- hsa-miR-642a-5p
- hsa-miR-6499-3p
- hsa-miR-6507-3p
- hsa-miR-6515-3p
- hsa-miR-6722-3p
- hsa-miR-6726-5p
- hsa-miR-6749-3p
- hsa-miR-6756-5p
- hsa-miR-6757-3p
- hsa-miR-676-5p
- hsa-miR-6764-5p
- hsa-miR-6765-5p
- hsa-miR-6766-5p
- hsa-miR-6778-5p
- hsa-miR-6782-5p
- hsa-miR-6796-3p
- hsa-miR-6807-5p
- hsa-miR-6820-5p
- hsa-miR-6827-5p
- hsa-miR-6837-5p
- hsa-miR-6868-5p
- hsa-miR-6884-5p
- hsa-miR-6892-3p
- hsa-miR-6894-5p
- hsa-miR-7113-5p
- hsa-miR-7154-3p
- hsa-miR-762
- hsa-miR-765
- hsa-miR-766-5p
- hsa-miR-8064
- hsa-miR-8485
- hsa-miR-877-3p
- hsa-miR-9-5p
- hsa-miR-920
- hsa-miR-93-3p
